Cell type: Medium spiny neuron(MSN), Nucleus accumbens
Species: Mus musculus
Database: CellMarker 2.0
Cell Ontology: CL:1001474
Papers: Decoding molecular and cellular heterogeneity of mouse nucleus accumbens. Nature neuroscience 2021 (PMID 34663959)
Tissue: Nucleus accumbens
Condition: normal

Marker genes (1):
- Ppp1r1b (protein phosphatase 1, regulatory inhibitor subunit 1B): experiment (PMID 34663959)
